Gene set: CD4-positive, Alpha-Beta Memory T cell - Thoracic Thymus
Species: Homo sapiens
Database: Enrichr library HuBMAP ASCTplusB augmented 2022
Set type: marker genes of a cell type
Resource: https://hubmapconsortium.github.io/ccf-asct-reporter/

Genes (109):
ADAM8, AGMAT, AIP, ALOX5AP, ANK1, ANXA1, AP3M2, BIRC3, BST2, BTLA, C1orf162, CCR7, CD200R1, CD37, CD52, CD53, CD69, CD74, CD79A, CD83, CEACAM1, CORO1A, CTSS, CYTIP, DPEP2,
DUSP2, DUSP4, FBXO6, FCMR, FCRL3, FERMT3, GMFG, GPR132, GPR18, GPR183, GTF2B, HAPLN3, HCST, HOPX, HSH2D, HVCN1, ICOSLG, IFI44L, IFI6, IFIT3, IFNLR1, IGFLR1, IL24, IL2RG, IL4R,
IL7R, IRAK2, IRF4, IRF7, ISG15, KLF2, LAPTM5, LIMD2, LPXN, LSP1, LTA, LTB, LY86, LY9, MEI1, MX2, NCF1, NCF1B, OAS1, OAS2, PCED1B, PTPN6, PTPN7, PTPRC, PTPRCAP,
PTPRO, PVRIG, PYHIN1, RAC2, RASGEF1B, RASGRP3, RASSF5, RGCC, RGS1, RHOH, RNF144B, RPL36A, SEPTIN1, SIT1, SLA, SLAMF6, SLC7A7, SNX10, SP140, ST6GAL1, STK17A, TAGAP, TBC1D10C, TBXA2R, TIPE2,
TLR1, TNFRSF13C, TNFRSF1B, TNFSF10, TYMP, USP18, UXT, ZBP1, ZC3H12D
